Vohwinkel syndrome
Xenopus tropicalis, Alliance of Genome Resources disease annotations

A syndrome characterized by severe, honeycomb-patterned palmoplantar keratosis, constrictions on the fingers and toes leading to autoamputation and mild to moderate congenital sensorineural hearing loss that has material basis in heterozygous mutation in the GJB2 gene on chromosome 13q12.11.

Identifier: DOID:0111339
Synonyms: congenital deafness with keratopachydermia and constrictions fo fingers and toes; congenital deafness with keratopachydermia and constrictions of fingers and toes; keratoderma hereditarium mutilans; KHM; mutilating keratoderma; mutilating keratoderma of Vohwinkel
Parent terms: is a autosomal dominant disease; is a sensorineural hearing loss; is a syndrome; is a palmoplantar keratosis; is a Congenital Hand Deformities; is a Multiple Abnormalities
Evidence codes: IEA electronic annotation

Associated genes (1):
- gjb2 (gap junction protein beta 2): implicated via orthology, IEA based on GJB2 (Hsa)
